Organism: Homo sapiens
Source: miEAA, GO Annotations indirect mature

microRNAs (106):
- hsa-miR-105-5p
- hsa-miR-1182
- hsa-miR-122-5p
- hsa-miR-1224-3p
- hsa-miR-1229-3p
- hsa-miR-1244
- hsa-miR-1267
- hsa-miR-127-5p
- hsa-miR-1277-5p
- hsa-miR-129-5p
- hsa-miR-1297
- hsa-miR-1306-5p
- hsa-miR-130b-5p
- hsa-miR-143-5p
- hsa-miR-148b-3p
- hsa-miR-190a-3p
- hsa-miR-1911-3p
- hsa-miR-192-5p
- hsa-miR-193b-5p
- hsa-miR-197-3p
- hsa-miR-215-5p
- hsa-miR-216b-5p
- hsa-miR-26a-5p
- hsa-miR-26b-5p
- hsa-miR-3135b
- hsa-miR-3183
- hsa-miR-3187-3p
- hsa-miR-329-3p
- hsa-miR-335-5p
- hsa-miR-362-3p
- hsa-miR-3652
- hsa-miR-3663-5p
- hsa-miR-367-5p
- hsa-miR-3672
- hsa-miR-371a-5p
- hsa-miR-371b-5p
- hsa-miR-372-5p
- hsa-miR-373-5p
- hsa-miR-378a-5p
- hsa-miR-3941
- hsa-miR-412-3p
- hsa-miR-4298
- hsa-miR-4421
- hsa-miR-4423-5p
- hsa-miR-4430
- hsa-miR-4433b-3p
- hsa-miR-4435
- hsa-miR-4454
- hsa-miR-4465
- hsa-miR-4520-3p
- hsa-miR-4524a-3p
- hsa-miR-4524b-3p
- hsa-miR-4643
- hsa-miR-466
- hsa-miR-4691-3p
- hsa-miR-4701-5p
- hsa-miR-4716-5p
- hsa-miR-4723-3p
- hsa-miR-4733-3p
- hsa-miR-4753-3p
- hsa-miR-4755-3p
- hsa-miR-4781-3p
- hsa-miR-4786-3p
- hsa-miR-4789-3p
- hsa-miR-4789-5p
- hsa-miR-5011-5p
- hsa-miR-504-3p
- hsa-miR-5193
- hsa-miR-5197-5p
- hsa-miR-548s
- hsa-miR-5698
- hsa-miR-5699-3p
- hsa-miR-588
- hsa-miR-603
- hsa-miR-6131
- hsa-miR-616-5p
- hsa-miR-6499-3p
- hsa-miR-6501-5p
- hsa-miR-6511a-3p
- hsa-miR-6511b-3p
- hsa-miR-6513-3p
- hsa-miR-6727-3p
- hsa-miR-6740-3p
- hsa-miR-6748-3p
- hsa-miR-6754-3p
- hsa-miR-676-5p
- hsa-miR-6769b-3p
- hsa-miR-6784-3p
- hsa-miR-6790-3p
- hsa-miR-6793-3p
- hsa-miR-6802-3p
- hsa-miR-6812-3p
- hsa-miR-6821-3p
- hsa-miR-6843-3p
- hsa-miR-6848-3p
- hsa-miR-6862-3p
- hsa-miR-6864-3p
- hsa-miR-7111-3p
- hsa-miR-744-3p
- hsa-miR-765
- hsa-miR-7843-3p
- hsa-miR-7853-5p
- hsa-miR-802
- hsa-miR-8055
- hsa-miR-8485
- hsa-miR-9-5p

microRNA set: intracellular monoatomic ion homeostasis (GO:0006873)
